# BL978 (PLK1)

Organism: Homo sapiens
Source: Harmonizome dataset NURSA Protein Complexes
Set type: protein complex
Association: protein-protein complex associations by identification of protein in complex recovered using IP-MS
Measurement: protein complex by immuno-precipitation followed by mass spectrometry

Genes (129):
- SMARCC2 (SWI/SNF related BAF chromatin remodeling complex subunit C2)
- ACTB (actin beta)
- GTF2I (general transcription factor IIi)
- PSMA5 (proteasome 20S subunit alpha 5)
- ARF1 (ARF GTPase 1)
- RFC1 (replication factor C subunit 1)
- PSMB2 (proteasome 20S subunit beta 2)
- SF3B1 (splicing factor 3b subunit 1)
- HNRNPU (heterogeneous nuclear ribonucleoprotein U)
- EIF2S3 (eukaryotic translation initiation factor 2 subunit gamma)
- EIF2B4 (eukaryotic translation initiation factor 2B subunit delta)
- MCM3 (minichromosome maintenance complex component 3)
- MCM4 (minichromosome maintenance complex component 4)
- PSMA1 (proteasome 20S subunit alpha 1)
- EEF1A2 (eukaryotic translation elongation factor 1 alpha 2)
- DCD (dermcidin)
- XRCC6 (X-ray repair cross complementing 6)
- KLF10 (KLF transcription factor 10)
- CCT8 (chaperonin containing TCP1 subunit 8)
- LDHA (lactate dehydrogenase A)
- EIF2B5 (eukaryotic translation initiation factor 2B subunit epsilon)
- HSPA5 (heat shock protein family A (Hsp70) member 5)
- MATR3 (matrin 3)
- HLTF (helicase like transcription factor)
- RAB33B (RAB33B, member RAS oncogene family)
- PSMA2 (proteasome 20S subunit alpha 2)
- TOP2B (DNA topoisomerase II beta)
- HNRNPK (heterogeneous nuclear ribonucleoprotein K)
- HSPA6 (heat shock protein family A (Hsp70) member 6)
- FHL3 (four and a half LIM domains 3)
- TOP1 (DNA topoisomerase I)
- DDX52 (DExD-box helicase 52)
- EEF1A1 (eukaryotic translation elongation factor 1 alpha 1)
- CCT4 (chaperonin containing TCP1 subunit 4)
- H4C16 (H4 histone 16)
- ALDOA (aldolase, fructose-bisphosphate A)
- PRDX1 (peroxiredoxin 1)
- FUBP1 (far upstream element binding protein 1)
- COPA (coat protein complex I subunit alpha)
- EEF1G (eukaryotic translation elongation factor 1 gamma)
- TARDBP (TAR DNA binding protein)
- H2AC8 (H2A clustered histone 8)
- HSPA1L (heat shock protein family A (Hsp70) member 1 like)
- PTBP1 (polypyrimidine tract binding protein 1)
- RAD50 (RAD50 double strand break repair protein)
- PSMA3 (proteasome 20S subunit alpha 3)
- CCT2 (chaperonin containing TCP1 subunit 2)
- PSME3 (proteasome activator subunit 3)
- MCM5 (minichromosome maintenance complex component 5)
- RFC5 (replication factor C subunit 5)
- HSP90AA1 (heat shock protein 90 alpha family class A member 1)
- EEF1D (eukaryotic translation elongation factor 1 delta)
- MORC4 (MORC family CW-type zinc finger 4)
- SAR1B (secretion associated Ras related GTPase 1B)
- PSMB4 (proteasome 20S subunit beta 4)
- GAPDH (glyceraldehyde-3-phosphate dehydrogenase)
- DEK (DEK proto-oncogene)
- SNRPD3 (small nuclear ribonucleoprotein D3 polypeptide)
- CCT5 (chaperonin containing TCP1 subunit 5)
- PSMA6 (proteasome 20S subunit alpha 6)
- DDX5 (DEAD-box helicase 5)
- TOP2A (DNA topoisomerase II alpha)
- RPL14 (ribosomal protein L14)
- RPA1 (replication protein A1)
- EIF2S2 (eukaryotic translation initiation factor 2 subunit beta)
- RACGAP1 (Rac GTPase activating protein 1)
- MVP (major vault protein)
- ZMAT2 (zinc finger matrin-type 2)
- SEPTIN2 (septin 2)
- SMARCA1 (SNF2 related chromatin remodeling ATPase 1)
- MCM2 (minichromosome maintenance complex component 2)
- PSMA4 (proteasome 20S subunit alpha 4)
- RPLP1 (ribosomal protein lateral stalk subunit P1)
- PSMB1 (proteasome 20S subunit beta 1)
- RUVBL1 (RuvB like AAA ATPase 1)
- PSMA8 (proteasome 20S subunit alpha 8)
- GTF2IRD1 (GTF2I repeat domain containing 1)
- LMNA (lamin A/C)
- PCBP2 (poly(rC) binding protein 2)
- LRRC40 (leucine rich repeat containing 40)
- PCBP1 (poly(rC) binding protein 1)
- RFC4 (replication factor C subunit 4)
- SLTM (SAFB like transcription modulator)
- PFN1 (profilin 1)
- RUVBL2 (RuvB like AAA ATPase 2)
- RBBP5 (RB binding protein 5, histone lysine methyltransferase complex subunit)
- RPLP0 (ribosomal protein lateral stalk subunit P0)
- EEF1B2P3 (eukaryotic translation elongation factor 1 beta 2 pseudogene 3)
- CYFIP1 (cytoplasmic FMR1 interacting protein 1)
- PSMB3 (proteasome 20S subunit beta 3)
- MCM6 (minichromosome maintenance complex component 6)
- PSMB7 (proteasome 20S subunit beta 7)
- TUBA3E (tubulin alpha 3e)
- AKIRIN2 (akirin 2)
- H2BC10 (H2B clustered histone 10)
- DDX39A (DExD-box helicase 39A)
- PSMB5 (proteasome 20S subunit beta 5)
- CNOT1 (CCR4-NOT transcription complex subunit 1)
- EIF2S1 (eukaryotic translation initiation factor 2 subunit alpha)
- EXOSC6 (exosome component 6)
- RPL13 (ribosomal protein L13)
- ACTC1 (actin alpha cardiac muscle 1)
- PSMB8 (proteasome 20S subunit beta 8)
- EIF2B2 (eukaryotic translation initiation factor 2B subunit beta)
- SUB1 (SUB1 regulator of transcription)
- COPZ1 (coat protein complex I subunit zeta 1)
- SFPQ (splicing factor proline and glutamine rich)
- TRIP13 (thyroid hormone receptor interactor 13)
- XRCC5 (X-ray repair cross complementing 5)
- API5 (apoptosis inhibitor 5)
- LLPH (LLP homolog, long-term synaptic facilitation factor)
- EIF2B3 (eukaryotic translation initiation factor 2B subunit gamma)
- PRPF31 (pre-mRNA processing factor 31)
- TUBB4B (tubulin beta 4B class IVb)
- PSMB6 (proteasome 20S subunit beta 6)
- HSPA8 (heat shock protein family A (Hsp70) member 8)
- NONO (non-POU domain containing octamer binding)
- PLK1 (polo like kinase 1)
- MCM7 (minichromosome maintenance complex component 7)
- TUBB (tubulin beta class I)
- ACTL6A (actin like 6A)
- RFC3 (replication factor C subunit 3)
- RAN (RAN, member RAS oncogene family)
- HSP90AB1 (heat shock protein 90 alpha family class B member 1)
- HSPA1B (heat shock protein family A (Hsp70) member 1B)
- ANXA2 (annexin A2)
- SNRNP40 (small nuclear ribonucleoprotein U5 subunit 40)
- DDX21 (DExD-box helicase 21)
- RFC2 (replication factor C subunit 2)
